DGIdb Drug Targets 2026
Organism: Homo sapiens
Source: Harmonizome
Sets of proteins targeted by drugs by data aggregation

MYCOPHENOLATE SODIUM: IMPDH2, IMPDH1
SOLYPERTINE TARTRATE: EYA2, KDM4A
TH6342: SAMHD1
FINGOLIMOD HYDROCHLORIDE: S1PR2, S1PR3, S1PR5, S1PR4, S1PR1
[125I]CNP (HUMAN): NPR2
HSP90 INHIBITOR LAM-003A: HSP90AB1, HSP90AA1
[F/G]N/OFQ-(1-13)-NH2: OPRL1
COMPOUND C2 [PMID: 29990428]: CNR2
EZOGABINE: KCNQ3, KCNQ2, KCNQ5, KCNQ4, KCNQ1
GALANIN(1-19) (HUMAN): GALR1
FENOBAM ANHYDROUS: GRM5
SCH.336: CNR2, CNR1
COMPOUND 30 [PMID: 22468970]: SLC2A1
ETORICOXIB: PTGS2, PTGER2
[3H]GLYSAR: SLC15A1, SLC15A2
4-CHLORO-BENZOIC ACID: TSHR
COMPOUND 24D [PMID: 23357634]: GRM5
(±)-EQUOL: TAS2R39, TAS2R14
COMPOUND 27 [PMID: 36449304]: CTPS2, CTPS1
RECOMBINANT INTERLEUKIN-16: CD9
GREPAFLOXACIN HYDROCHLORIDE: CCL18
FACTOR VIII: VWF, F10, F8, F9
NNC 11-1585: CHRM5, CHRM4, CHRM2, CHRM3, CHRM1
HYDROCOTARNINE: CYP1A2, CYP2D6
MARALIXIBAT CHLORIDE: SLC10A2
SB-706375: UTS2R
FIPI: PLD1, PLD2
2,2'-PYRIDYLISATOGEN TOSYLATE: P2RY1
COMPOUND 4A [PMID: 17452318]: HCAR2
CHOLESTEROL SULPHATE: RORA
